Organism: Homo sapiens
Source: Harmonizome dataset NURSA Protein-Protein Interactions
Set type: interacting protein
Association: protein-protein associations by co-occurrence of proteins in complexes recovered using IP-MS
Measurement: protein complex by immuno-precipitation followed by mass spectrometry

Genes (1):
- PSMD7 (proteasome 26S subunit, non-ATPase 7)

Gene set: PSMD14
proteasome (prosome, macropain) 26S subunit, non-ATPase, 14. This gene encodes a component of the 26S proteasome. The 26S proteasome is a large multiprotein complex that catalyzes the degradation of ubiquitinated intracellular proteins. The encoded protein is a component of the 19S regulatory cap complex of the 26S proteasome and mediates substrate deubiquitination. A pseudogene of this gene is also located on the long arm of chromosome 2. [provided by RefSeq, Feb 2012] (NCBI Entrez Gene Database, 10213)
Link: http://www.ncbi.nlm.nih.gov/gene/10213
